Organism: Homo sapiens
Source: Human Phenotype Ontology gene annotations

Genes with this phenotype in their diseases (4):
- AASS (aminoadipate-semialdehyde synthase): hyperlysinemia (OMIM:238700, 2/2)
- SLC3A1 (solute carrier family 3 member 1): cystinuria (OMIM:220100)
- SLC7A7 (solute carrier family 7 member 7): Lysinuric protein intolerance (ORPHA:470, occasional)
- SLC7A9 (solute carrier family 7 member 9): cystinuria (OMIM:220100)

Phenotype: Ornithinuria
Level of ornithine in the urine above the upper limit of normal.
Identifier: HP:0003532
Synonyms: Ornithine high in urine
Parent terms: is a Increased urinary non-proteinogenic amino acid level
